Organism: Homo sapiens
Source: DisGeNET, all sources
Class: Disease or Syndrome

Score below 0.1, mostly text-mined (52):
CARD9 CYP2C19 CLEC7A SMUG1 BTK IFNG MBL2 SCT TLR2 CD101 ACTB ALB CALCA MS4A1 CD40LG CCR6 CRP DECR1 ESR1 FBP1 FCGR2A KAT2A GPT HSP90AA1 IL6
IL10 CXCL10 JAK2 MYC MYD88 NOS3 PLG PTPN6 STAT3 TLR4 TNF UROD NR0B2 ADIPOQ AKR1A1 MASP2 HCST DBF4 RIPK3 WDHD1 MARCHF2 FXYD4 KRT20 LRSAM1 IL23R
ACF RNA28SN5

Disease: Invasive Fungal Infections
UMLS: C1262313
